Organism: Danio rerio
Source: FishEnrichr library GO Biological Process 2018
Set type: genes annotated to a Gene Ontology biological process

Genes (23):
gadd45ba gadd45bb lepa lepb map2k2a map2k2b map3k14a map3k15 map3k19 map3k5 map3k7 map3k8 nek12 pak2a pak2b pak6b prok1 prok2 si:dkey-8e10 si:zfos-2326c3 stk25b tnika tnikb

Gene list: sbk3
